Organism: Candidozyma auris
Source: Gene Ontology annotations
Aspect: molecular function
Evidence codes: IEA electronic annotation

Genes annotated directly (1):
- B9J08_004227: enables, IEA

GO term: histidine phosphotransfer kinase activity
Serves as a phospho-His intermediate enabling the transfer of phospho group between a hybrid kinase and a response regulator.
Identifier: GO:0009927
Parent terms: is a protein kinase activity; is a molecular transducer activity
